# anterior commissure morphogenesis (GO:0021960)

Organism: Danio rerio
Source: FishEnrichr library GO Biological Process GeneRIF
Set type: genes linked to the term through PubMed papers that mention both

Genes (11):
dcc, fzd3a, ntn5, prune2, rln1, robo2, sema3d, shha, slit1a, slit2, slit3
